Organism: Homo sapiens
Source: Harmonizome dataset NURSA Protein-Protein Interactions
Set type: interacting protein
Association: protein-protein associations by co-occurrence of proteins in complexes recovered using IP-MS
Measurement: protein complex by immuno-precipitation followed by mass spectrometry

Genes (10):
- SHMT2 (serine hydroxymethyltransferase 2)
- HIP1R (huntingtin interacting protein 1 related)
- CLIP1 (CAP-Gly domain containing linker protein 1)
- TFG (trafficking from ER to golgi regulator)
- TRIP11 (thyroid hormone receptor interactor 11)
- CDC42BPA (CDC42 binding protein kinase alpha)
- VIRMA (vir like m6A methyltransferase associated)
- FTH1 (ferritin heavy chain 1)
- MIOS (meiosis regulator for oocyte development)
- CLIP2 (CAP-Gly domain containing linker protein 2)

Gene set: SHMT1
serine hydroxymethyltransferase 1 (soluble). This gene encodes the cytosolic form of serine hydroxymethyltransferase, a pyridoxal phosphate-containing enzyme that catalyzes the reversible conversion of serine and tetrahydrofolate to glycine and 5,10-methylene tetrahydrofolate. This reaction provides one-carbon units for synthesis of methionine, thymidylate, and purines in the cytoplasm. This gene is located within the Smith-Magenis syndrome region on chromosome 17. A pseudogene of this gene is located on the short arm of chromosome 1. Alternative splicing results in multiple transcript variants. [provided by RefSeq, Aug 2013] (NCBI Entrez Gene Database, 6470)
Link: http://www.ncbi.nlm.nih.gov/gene/6470
